Organism: Caenorhabditis elegans
Source: WormBase anatomy annotations

Genes expressed here (4):
- inx-3 (Innexin-3): WBPaper00005835
- hlh-8 (Twist-related protein): WBPaper00003174
- mls-2 (Homeobox protein mls-2): WBPaper00026712
- fozi-1 (Formin-homology and zinc finger domains protein 1): WBPaper00028855

Structure: M.dl
post-embryonic cell of pedigree M.dl
Identifier: WBbt:0007161
Parent terms: is a post-embryonic cell
